Phenotype: Notch signaling pathway
Species: Danio rerio
Database: ZFIN single-gene phenotypes, by affected structure or process
Description: The series of molecular signals initiated by an extracellular ligand binding to the receptor Notch on the surface of a target cell, and ending with the regulation of a downstream cellular process, e.g. transcription.
Identifier: GO:0007219
Synonyms: N signaling pathway; N signalling pathway; Notch receptor signaling pathway; Notch receptor signalling pathway; Notch signalling pathway; Notch-receptor signaling pathway
Parent terms: is a cell surface receptor signaling pathway
Child terms with annotated genes: Notch signaling pathway involved in arterial endothelial cell fate commitment (1); Notch signaling involved in heart development (2)
Aspect: biological process

Genes whose perturbation gives this phenotype (14):
- dre-mir-216a (microRNA 216a-1): (increased process quality) knu2Tg + MO1-dre-mir-216a + MO2-dre-mir-216a ZDB-PUB-150204-8
- nlk1 (nemo-like kinase, type 1): (increased occurrence) WT + MO1-nlk1 ZDB-PUB-100202-21
- psen1 (presenilin 1): (disrupted) psen1<hu2547/hu2547> (TL) ZDB-PUB-130201-7; (decreased occurrence) WT + MO1-psen1 ZDB-PUB-060210-19
- chsy1 (chondroitin sulfate synthase 1): (disrupted) WT + MO1-chsy1 + MO3-chsy1 ZDB-PUB-101209-19
- mmp21 (matrix metallopeptidase 21): (increased process quality) WT + MO4-mmp21 ZDB-PUB-151003-2
- tmem33 (transmembrane protein 33): (decreased occurrence) sh512Tg + CRISPR1-tmem33 + CRISPR2-tmem33 ZDB-PUB-190215-8
- wnt16 (wingless-type MMTV integration site family, member 16): (disrupted) WT + MO1-wnt16 + MO2-wnt16 ZDB-PUB-110613-31
- psenen (presenilin enhancer, gamma-secretase subunit): (decreased occurrence) WT + MO1-psenen ZDB-PUB-060210-19
- uxt (ubiquitously-expressed, prefoldin-like chaperone): (increased occurrence) jh11Tg; y1Tg + MO2-uxt ZDB-PUB-150127-13
- cad (carbamoyl-phosphate synthetase 2, aspartate transcarbamylase, and dihydroorotase): (decreased intensity) cad<hu10125/hu10125>; hu5333Tg; um14Tg ZDB-PUB-141009-4
- pappa2 (pappalysin 2): (disrupted) um13Tg + MO3-pappa2 + MO4-tp53 ZDB-PUB-140923-23; (disrupted) um13Tg + MO1-pappa2 + MO4-tp53 ZDB-PUB-140923-23; (disrupted) um13Tg + MO2-pappa2 + MO4-tp53 ZDB-PUB-140923-23
- aph1b (aph-1B gamma-secretase subunit): (decreased occurrence) WT + MO1-aph1b ZDB-PUB-060210-19
- snx5 (sorting nexin 5): (decreased process quality) knu2Tg + MO1-snx5 + MO2-snx5 ZDB-PUB-150204-8
- sox9b (SRY-box transcription factor 9b): (disrupted) sox9b<fh313/fh313>; s939Tg; s940Tg ZDB-PUB-120702-40

Further genes annotated to more specific terms (3):
ezh1, tnnt2a, notch1b
